Spemann organizer formation
Xenopus laevis, Gene Ontology annotations

Formation of the specialized region on the dorsalmost side of the embryo that acts as the main signaling center establishing the vertebrate body plan.

Identifier: GO:0060061
Synonyms: Spemann's organizer formation; Spemann-Mangold organizer formation
Parent terms: is a anatomical structure formation involved in morphogenesis; part of developmental induction
Child terms with annotated genes: Spemann organizer formation at the dorsal lip of the blastopore (4)
Aspect: biological process
Evidence codes: IMP mutant phenotype

Genes annotated directly (3):
- c1h12orf43.L (chromosome 1 C12orf43 homolog L homeolog): acts upstream of or within, IMP PMID:25157132
- hesx1.L (HESX homeobox 1 L homeolog): acts upstream of or within, IMP PMID:8582293
- wnt8a.L (Wnt family member 8A L homeolog): acts upstream of or within, IMP PMID:9192640

Further genes annotated to more specific terms (4):
- c2h2orf49.L (chromosome 2 C2orf49 homolog L homeolog)
- irx1.L (iroquois homeobox 1 L homeolog)
- irx1.S (iroquois homeobox 1 S homeolog)
- sia1.L (siamois homeodomain 1 L homeolog)
